positive regulation of centriole elongation (GO:1903724)
Homo sapiens, miEAA, GO Annotations indirect mature

microRNAs (107):
hsa-let-7a-5p, hsa-let-7b-5p, hsa-let-7c-5p, hsa-let-7d-5p, hsa-let-7e-5p, hsa-let-7f-5p, hsa-let-7g-5p, hsa-let-7i-5p, hsa-miR-1-3p, hsa-miR-1233-5p, hsa-miR-1236-3p, hsa-miR-124-3p, hsa-miR-125b-5p, hsa-miR-128-3p, hsa-miR-142-5p, hsa-miR-155-5p, hsa-miR-15a-5p, hsa-miR-16-5p, hsa-miR-192-5p, hsa-miR-193b-3p, hsa-miR-196a-5p, hsa-miR-197-3p, hsa-miR-199a-5p, hsa-miR-199b-5p, hsa-miR-19a-3p,
hsa-miR-19b-3p, hsa-miR-20a-5p, hsa-miR-216a-3p, hsa-miR-25-3p, hsa-miR-30c-1-3p, hsa-miR-30c-2-3p, hsa-miR-3156-5p, hsa-miR-3160-5p, hsa-miR-32-5p, hsa-miR-363-3p, hsa-miR-367-3p, hsa-miR-3671, hsa-miR-3681-3p, hsa-miR-412-3p, hsa-miR-4302, hsa-miR-4458, hsa-miR-4500, hsa-miR-4648, hsa-miR-4654, hsa-miR-4753-3p, hsa-miR-4768-5p, hsa-miR-4769-5p, hsa-miR-488-3p, hsa-miR-5094, hsa-miR-5186,
hsa-miR-526b-5p, hsa-miR-548a-5p, hsa-miR-548aa, hsa-miR-548ab, hsa-miR-548ad-5p, hsa-miR-548ae-5p, hsa-miR-548ak, hsa-miR-548am-5p, hsa-miR-548ap-3p, hsa-miR-548ap-5p, hsa-miR-548aq-5p, hsa-miR-548ar-5p, hsa-miR-548as-3p, hsa-miR-548as-5p, hsa-miR-548at-3p, hsa-miR-548au-5p, hsa-miR-548av-5p, hsa-miR-548ay-3p, hsa-miR-548ay-5p, hsa-miR-548b-5p, hsa-miR-548bb-5p, hsa-miR-548c-5p, hsa-miR-548d-5p, hsa-miR-548h-5p, hsa-miR-548i,
hsa-miR-548j-5p, hsa-miR-548k, hsa-miR-548l, hsa-miR-548m, hsa-miR-548o-5p, hsa-miR-548t-3p, hsa-miR-548w, hsa-miR-548y, hsa-miR-559, hsa-miR-5590-3p, hsa-miR-5681a, hsa-miR-5692a, hsa-miR-6515-3p, hsa-miR-6730-5p, hsa-miR-6731-5p, hsa-miR-6754-3p, hsa-miR-6778-5p, hsa-miR-6780a-3p, hsa-miR-6788-5p, hsa-miR-6809-3p, hsa-miR-6833-3p, hsa-miR-6837-3p, hsa-miR-6878-5p, hsa-miR-6881-3p, hsa-miR-7111-3p,
hsa-miR-8054, hsa-miR-8085, hsa-miR-877-3p, hsa-miR-92a-3p, hsa-miR-92b-3p, hsa-miR-935, hsa-miR-98-5p
